Organism: Homo sapiens
Source: Enrichr library Rare Diseases AutoRIF Gene Lists
Set type: genes associated with a disease
Resource: https://amp.pharm.mssm.edu/geneshot/

Genes (20):
MLN, PTH, MSC, CD4, TNF, CXCL10, CAPS2, NLRP3, IL10, IL36RN, CAPS, LPIN2, IL1RN, PCNA, NLRP12, PALM, TLR4, CARD14, IL17C, GATA3

Gene set: Deficiency of interleukin-1 receptor antagonist
